Transcription factor: SOX8 (SRY-box transcription factor 8)
Species: Homo sapiens
Database: ChEA3 tissue library, liver
Content: genes co-expressed with the factor in samples of this tissue

Co-expressed genes (300):
UNC5B, C11orf96, RP11-216M21.4, RP11-241F15.1, ABR, RP11-168A11.4, FAM43B, RP11-109N23.6, PHF2, CREB3L1, ATP6V1G2, CLSTN1, GNB3, GLI1, OPRL1, DNAJB5, GEM, ELN, CLIP2, METRNL, ZNF423, RP11-101E5.7, PHF1, RHBDF1, DUSP7,
IL12A, C11orf91, LRRC10B, RNF112, RP11-379B18.1, CYTH3, AC005363.9, FIBIN, CHSY1, STMN3, ATG13, CBARP, SLC39A13, ETV5, RP11-157L3.10, TMEM184B, COL16A1, KRTAP5-3, CFAP144, PCDHB15, BRF2, TRPC1, ARHGAP1, ADGRA2, SCARF2,
CRYBB2, KCTD2, TMEM119, RP11-611L7.2, MAGEE1, GRID2IP, NKX6-1, CORO2B, PTX4, OPN1LW, YBX3, CSNK1E, HABP4, RP11-577H5.1, AC004985.12, H2BW2, CH17-164J11.1, CCDC86, KLK15, IBSP, ZKSCAN8P1, IL17B, PCDHGC3, SMCO2, NXN,
MIER2, SYNJ2, PRKRA, EXT2, RP11-175B9.3, TSPAN5, FJX1, SPHK1, DLGAP4, DMPK, UBE2I, HDGFP1, TMSB4XP8, SLC9A1, AZIN2, MAP6, TEX38, NT5DC2, FHOD1, EPHB2, TRIM62, CYGB, NUDT11, RP11-671E7.1, LCN6,
KLC2, ARHGEF17, KAZALD1, GNL1, PLCB4, DMP1, CCDC8, PRAG1, YKT6, ROBO3, FRMD8, PCDHB10, FZD7, CTD-2224J9.4, TCF21, PDZRN3, ELAVL1, LL0XNC01-116E7.1, CNTNAP1, C9orf50, METTL9, LEF1, NACAD, COPG2, CDRT15L2,
CTC-431G16.3, SPRR2D, GNA12, PACS2, OPN1SW, PHF21A, MAP6D1, RP11-536C10.19, PTGER4P2, PLXNA1, CTF1, ZNF668, SNX33, ZNF496, KRTAP10-8, RNF122, RP11-1100L3.4, PDLIM4, SLC7A8, DEPP1, B3GNT9, DZIP1L, AC105402.2, POLR3D, C16orf89,
GOLGA8VP, GPSM1, GPC4, PLEKHG5, DDX24, JHY, PRR35, PHC2, TRGV11, MEIS3P1, ANTXR1, HIC1, CDRT15P2, MXRA8, LHFPL1, CDH24, ATP5PBP5, OR7E157P, TMEM240, KCTD10, CYP2C59P, C2CD2, RP11-753C18.8, SPOCK3, LORICRIN,
GNB1, QSOX1, CACNA1I, COL11A2, WFS1, RIPPLY2, SMAD6, IL34, LFNG, AC008759.1, MSRB1P1, AC072052.7, CTD-3074O7.11, RP11-64K12.1, SH3GL1, TGIF2, KRTAP1-5, SCRN1, NAT10, RABGGTA, MXRA7, RASD2, IFT140, ISM1, CTD-2367A17.1,
NCDN, MEIS3, LRRC71, CCL7, OGN, ADAMTS7, HRC, CHMP4B, CHN1, TAGLN3, MEPE, NRSN2, LAMP5, EVA1B, CCDC136, RASL11B, INTS15, PHYHIP, SLC1A5, HMGN1P13, RNF39, MPZL1, RP11-304F15.5, CCDC154, SPRY1,
IST1, PCSK2, TUBB3, KLKP1, SYNDIG1, ATN1, HBEGF, RASL12, LRP4, TWIST1, TFAP2E, OR7E154P, RIMS3, RP11-157L3.9, ARSI, OR7E87P, TAS2R5, PLCG1, XXYLT1, SPATA2, CYP2C60P, BMP4, MAN1B1, KRTAP6-2, HMGA2,
JAG2, SPRED3, CDKN1A, EPN2, RP11-697E2.9, GLI2, SPARC, TBKBP1, WWTR1, DNAJC18, PANX3, OSCP1, TMSB10P2, PTPDC1, MMP23A, RP11-162O14.1, RP11-162O14.2, LDLRAD3, TRPC4AP, NECTIN1, CIMIP2B, AC079781.5, ZC2HC1A, NPPC, RASGRF2,
OR7E136P, C22orf23, TMEM59L, BNIP3P41, ZNF853, RP11-471L13.3, LZTS1, SH2D5, PPP3CB, RP11-627D16.2, COX6CP7, SPRR2C, CHPF2, KAZN, SH2B2, ALX4, TMEM181, KHDRBS1, DUSP4, TMEFF2, FAM171A2, BMP8A, DIRAS1, FKRP, ALDH1A3
